BL2687 (ZBTB7A)
Homo sapiens, Harmonizome dataset NURSA Protein Complexes

Set type: protein complex
Association: protein-protein complex associations by identification of protein in complex recovered using IP-MS
Measurement: protein complex by immuno-precipitation followed by mass spectrometry

Genes (299):
RANGAP1, PSMC6, RPS2, RPL3, CSTA, MATR3, NPM1, EHD4, LARS1, DHX15, PPIB, CHD5, RCOR1, LAS1L, AKAP8, SMARCA5, TUBA1C, HNRNPM, MTA2, MSH6, CCT4, RANBP2, ACTG1, DUSP8, TUBA1B,
PUF60, RAB35, INTS1, HENMT1, FLNA, NUP88, GTF3C3, SRP14, RFX3, KIF2C, RBM15, RPLP0, MOB1A, RACGAP1, KIFC1, NIBAN2, RPS27A, RPS17, NUMA1, DSG1, HSPB1, RPS14, SMC2, ERH, RPS4Y1,
SMARCA4, COPZ1, GTF2I, CNOT3, ELAVL1, JUP, RUVBL2, RPRD2, RPS28, DDX50, SEC16A, HNRNPA2B1, ZFC3H1, MAN2A2, PBRM1, CDC5L, DDX46, HCFC1, PCBP1, TRIP13, PPP2R1A, DSP, H4C16, TUBB6, SYMPK,
DIDO1, HNRNPF, ENO3, TARDBP, HSPA2, CCT8, RPS3A, SMARCA1, HRNR, VPS13D, GAPDH, UBTF, HSPA1L, RIF1, DMAP1, HSPA1B, RFC2, HDAC1, EIF4A3, HNRNPH1, MYO1E, WRNIP1, ENO1, GATAD2B, LRP2,
CNN2, RPL24, HDLBP, CACNA1D, GTF3C2, PFKP, CKAP5, UBE2K, H2BC10, ZFP91, CLASP2, DDX39A, TRIM33, EFTUD2, MAP4K2, TUBB4B, CSE1L, ACTB, RPS6, DDX17, TTN, EIF4G1, RBMX, LONP1, FHL3,
GCN1, DDX21, U2AF1, COPG1, RPS3, HNRNPC, RECQL, RAVER1, RPL7A, MVP, RPS8, TUBA3E, EXOSC10, HSP90AA1, MYBL2, KIF11, PRDX6, HNRNPU, HSP90B1, HNRNPA1, PSMA5, HNRNPH2, IPO7, MSH2, NELFCD,
PARP1, CBX8, API5, RPS13, ZBTB7A, IQGAP1, CCT2, HSPA6, ZNF862, RBM28, BRD4, EEF1A2, KPNB1, NUP214, WTAP, TUBB, MAGED2, PHGDH, PLOD3, TRIM28, SET, SF3B1, MAP2K7, RPL23A, LIG3,
CAND1, CNNM2, EIF4A2, NDRG1, DNAJA1, MTA1, RPS23, SPTAN1, SLX9, KHDRBS1, FIP1L1, RPS25, CEP170, STAT3, GTF3C1, DDX3Y, EIF4A1, HDAC2, RPL8, EEF1A1, SAR1B, CNOT12, HNRNPR, PRPF8, RBM25,
RPS20, PSMD2, RPL27, SFPQ, CAPG, MAD1L1, DDB1, EXOC4, MLH1, MKI67, RPL22, PTBP1, DRG1, GATAD2A, SMC3, ORC6, TRIM21, MORF4L2, S100A9, ACTL6A, TUBGCP2, TOP2A, COPA, DLST, RPL19,
RPL11, MBD3, PRDX1, EBNA1BP2, CCT3, IPO5, ACTG2, RPLP2, TMPO, SMARCC2, VIM, CLTC, DCD, POLR1A, TUBB2A, PHF21A, ABCF3, RRM2, H2AC8, PATL1, RBBP4, PCBP2, CRMP1, HSPA5, CLASP1,
SNRNP200, RUVBL1, RPL7, MDC1, SF3B2, SEPTIN2, MED16, RAD50, RPS18, DDX19A, ZBTB33, HNRNPLL, CCT5, H1-10, B3GLCT, HADHB, NELFA, SPR, TOP2B, MYH14, LMNA, C4B, CAPZB, HNRNPK, FUBP1,
DDX5, TCOF1, MRE11, PCBP3, HSP90AB1, PRMT6, LYZ, POLR1E, RPS16, ABHD10, ACTC1, KHSRP, ATP6V0A2, RFC4, CHD4, HSPD1, KPNA1, DDX3X, DNM2, HSPA8, EIF2B4, NACA, WDR19, TTI1
